Organism: Homo sapiens
Source: ChEA3 tissue library, lung
Content: genes co-expressed with the factor in samples of this tissue

Co-expressed genes (300):
CUL7, RBFOX2, PTK7, TEAD3, ADGRA3, TBC1D16, PIP4K2B, ABL1, QARS, ZFTA, RBM15B, EXOC7, EPHB4, SERPINH1, ZC3H7B, MDK, MTSS2, ZNF512B, LAMB1, SH3BP4, LLGL1, COL18A1, LZTS2, RHBDF1, TCF3,
HS6ST1, GANAB, MAGED4B, GPR161, BAG6, APP, SLC39A7, ADAMTS7, MEX3D, MEX3A, MARCKSL1, CNOT12, PTPA, EFNB3, SMO, NYNRIN, PBX2, MBTPS1, TP53BP1, SCYL1, SMARCA1, CHD4, ARHGEF17, CHD3, FZD7,
AKT1, SPIN1, USP22, FKBP10, TCAF1, LDB1, ZNF300, GPSM1, NT5DC2, DBN1, NIBAN2, PCDHGB3, FAM168B, PLXNA1, ADGRA2, NECTIN2, LAMB2, ATXN7L3, PLCB3, ZBTB22, EEF1G, FAM168A, FAM171A1, RYK, BMP1,
FKBP9, EFS, PCDHB15, FBXL19, SEPTIN8, ARHGEF40, DLG3, TNFRSF19, TBX3, ZMYM3, ARMCX2, MAGEF1, KDM5C, SH3PXD2B, GPR107, USP19, TTYH3, ZNF436, BTBD2, SMARCD2, ADCY6, PCDHGB7, MOXD1, PRRC2B, WDR6,
NIPSNAP1, FGFRL1, RXRB, MRC2, UBQLN4, RPL7A, MTA2, RGP1, TMEM132A, MARVELD1, PRRC2A, CTNNB1, HDLBP, PATZ1, COL4A5, DMPK, TSPYL5, PTTG1IP, PLCG1, CCAR2, MEGF8, GPC6, SPINDOC, FSCN1, AP2A1,
PCGF3, YAP1, BRPF3, ZNF532, PPM1AP1, ZNF358, DAB2IP, NLGN2, HNRNPL, CD276, ASAP3, APH1A, AADAT, FBXL7, RPL6, UBXN6, CLSTN1, RAD23B, MAP4, PFN2, ACIN1, AC011290.5, GPRASP2, CMTR1, NES,
DVL3, ECE1, CNN3, MAGED1, TWSG1, FERMT2, RTL6, FSTL1, FAT1, VPS37D, TAOK2, EMILIN1, PCDHGA11, ISY1-RAB43, PCDHGB1, FBN1, LAMC1, AMOT, PRSS35, TOP2B, ZMYM4, ZNF629, PLPPR4, AGRN, COL4A2,
FBLIM1, BCL9, KCTD3, MAGED2, PCDHGC3, RPS11, ATAT1, PIK3R2, PLOD1, ADD1, DYNC1I2, CTNND1, KDM5B, CHPF2, POFUT2, ITM2C, UBFD1, SBF1, NELFB, NAXD, CPSF1, PHF2, SREBF2, EIF3E, SPATS2L,
DCHS1, DVL1, ACTG1, AFAP1, CERCAM, BMP4, PTOV1, FZD1, GTF2I, ARVCF, CTB-50L17.10, EHMT2, PCDH18, PCDHGB5, MDFI, DLST, EFEMP2, COPG2, EXTL2, MXRA8, ARFGAP1, RPS7, RUSF1, ENC1, OBSL1,
SMARCB1, KIRREL1, COL4A1, TRAM2, SLC2A10, MLLT1, ZCCHC24, PCOLCE, RAC3, EEF1A1, NAT14, PCBP4, TMEM35A, HS2ST1, WIZ, LRRC17, COPG1, MAST2, RAB34, TXNDC5, NPR2, HOMER3, ZNF768, MPZL1, EPN2,
PDGFRA, COL5A1, BACE1, INPPL1, C5orf24, GNA11, LSM14B, FAM171A2, MTA1, NDST1, ALDH18A1, KIF7, VAV2, AIF1L, GTF2IP4, MMP16, SOX4, PCDHGA2, TEAD1, RAI1, SEPTIN2, SEC16A, RCC2, EXT1, TCEAL7,
COL16A1, TRAF7, SCRIB, CHPF, P4HB, EIF3L, DDB1, UBA1, ARHGEF25, CTPS2, EDNRA, SNAI2, MATCAP1, RNF40, NXN, REPIN1, NREP, LAMA4, PCDHGA7, PRKACA, SMARCD1, IL17RC, SCARB2, STRN4, CTHRC1

Transcription factor: TEAD2 (TEA domain transcription factor 2)
